Organism: Homo sapiens
Source: Harmonizome dataset HMDB Metabolites of Enzymes
Set type: metabolite
Association: protein-metabolite associations by manual literature curation
Measurement: association by literature curation

Genes (34):
CPT2, DGAT1, CETP, LIPA, PNLIP, CES1, APOA1, CD36, LIPE, PNLIPRP2, LIPC, MOGAT1, SLC27A1, DGAT2, LIPF, MOGAT2, PNPLA3, PLB1, APOE, LIPG, CPT1A, MGLL, APOA5, MOGAT3, LPL,
PNPLA4, APOB, CPT1B, APOC3, MTTP, PNLIPRP1, APOA4, CEL, P4HB

Gene set: TG(20:3(5Z,8Z,11Z)/18:0/20:4(5Z,8Z,11Z,14Z))
Link: http://www.hmdb.ca/metabolites/HMDB50930
